CLK1 (Homo sapiens): relations recorded in curated interaction databases

CLK1 interacts with ABCA13 (BioGRID) [PMID 26167880]; ACOX2 (BioGRID) [PMID 26167880]; ADAR (IntAct/BioGRID) [PMID 32707033]; AHCYL1 (BioGRID) [PMID 33961781]; AHCYL2 (BioGRID) [PMID 33961781]; AKAP5 (IntAct/BioGRID) [PMID 26496610]; ANKFY1 (BioGRID) [PMID 26167880]; ARHGEF12 (BioGRID) [PMID 26167880]; ARPC4 (BioGRID) [PMID 26167880]; ASL (BioGRID) [PMID 26167880]; ASXL3 (BioGRID) [PMID 26167880]; ATG101 (BioGRID) [PMID 36736316]; ATP10A (BioGRID) [PMID 26167880]; ATP4A (BioGRID) [PMID 26167880]; B2M (IntAct/BioGRID) [PMID 32707033]; BAG3 (BioGRID) [PMID 23824909]; BCLAF1 (BioGRID) [PMID 12890497]; BIVM-ERCC5 (BioGRID) [PMID 36736316]; BPIFA1 (IntAct/BioGRID) [PMID 32707033]; BPIFB1 (IntAct/BioGRID) [PMID 32707033]; C1orf94 (BioGRID) [PMID 26167880]; CAMK2A (IntAct/BioGRID) [PMID 32707033]; CDCP1 (BioGRID) [PMID 26167880]; CDH23 (BioGRID) [PMID 26167880]; CDK12 (BioGRID) [PMID 26167880].
CLK1 interacts with CELSR3 (BioGRID) [PMID 26167880]; CENPE (BioGRID) [PMID 26167880]; CEP95 (BioGRID) [PMID 26167880]; CFAP20DC (BioGRID) [PMID 26167880]; CFAP251 (BioGRID) [PMID 26167880]; CKAP5 (BioGRID) [PMID 26167880]; CLASRP (IntAct/BioGRID) [PMID 26167880, 32296183]; CLK2 (IntAct/BioGRID) [PMID 28514442, 32296183, 33961781, 34133714]; COCH (BioGRID) [PMID 26167880]; CRNKL1 (BioGRID) [PMID 26167880]; CTNND2 (BioGRID) [PMID 26167880]; CUL3 (BioGRID) [PMID 26167880]; CUL9 (BioGRID) [PMID 31343991]; CWC27 (BioGRID) [PMID 26167880]; CYP46A1 (BioGRID) [PMID 26167880]; DBR1 (BioGRID) [PMID 26167880]; DDX23 (BioGRID) [PMID 34133714]; DENND4A (BioGRID) [PMID 26167880]; DMBT1 (IntAct/BioGRID) [PMID 32707033]; DNAJC13 (BioGRID) [PMID 26167880]; DNAJC24 (BioGRID) [PMID 26167880]; DOCK9 (IntAct/BioGRID) [PMID 23414517]; DPYD (BioGRID) [PMID 26167880]; DSC2 (BioGRID) [PMID 26167880]; DVL3 (IntAct/BioGRID) [PMID 32296183].
CLK1 interacts with ECE1 (BioGRID) [PMID 26167880]; ELP6 (BioGRID) [PMID 26167880]; ENO1 (BioGRID) [PMID 26167880]; ENTREP2 (BioGRID) [PMID 26167880]; ERCC5 (BioGRID) [PMID 36736316]; ERFE (BioGRID) [PMID 26167880]; FAT1 (BioGRID) [PMID 26167880]; FBF1 (BioGRID) [PMID 26167880]; FHIP2B (BioGRID) [PMID 26167880]; GEMIN5 (BioGRID) [PMID 26167880]; GOLM1 (IntAct/HPRD) [PMID 16169070]; GRM6 (BioGRID) [PMID 26167880]; GSDMB (BioGRID) [PMID 26167880]; GTF2H1 (BioGRID) [PMID 36736316]; GTF2H3 (BioGRID) [PMID 36736316]; H2BC12 (BioGRID) [PMID 26167880]; HADH (BioGRID) [PMID 26167880]; HIRIP3 (BioGRID) [PMID 36736316]; HIVEP1 (BioGRID) [PMID 26167880]; HNMT (BioGRID) [PMID 26167880]; HNRNPA0 (BioGRID) [PMID 26167880]; HNRNPA1 (BioGRID) [PMID 26167880]; HNRNPA3 (BioGRID) [PMID 26167880]; HSP90AB2P (BioGRID) [PMID 26167880]; HSPBP1 (BioGRID) [PMID 26167880].
CLK1 interacts with HTATSF1 (BioGRID) [PMID 26167880]; ICE1 (BioGRID) [PMID 26167880]; IMPDH2 (BioGRID) [PMID 26167880]; INS (IntAct) [PMID 26496610]; IP6K1 (BioGRID) [PMID 26167880]; ISG15 (BioGRID) [PMID 16009940]; ITGA5 (BioGRID) [PMID 26167880]; KATNA1 (BioGRID) [PMID 26167880]; KHDRBS1 (BioGRID) [PMID 26167880]; KIF14 (BioGRID) [PMID 26167880]; KIF23 (BioGRID) [PMID 26167880]; KLC1 (IntAct/BioGRID) [PMID 26496610]; KRT8 (BioGRID) [PMID 26167880]; KRTAP10-6 (IntAct/BioGRID) [PMID 32296183]; KRTAP10-7 (IntAct/BioGRID) [PMID 25416956, 32296183]; LGI3 (BioGRID) [PMID 34133714]; LINS1 (BioGRID) [PMID 26167880]; LMNA (BioGRID) [PMID 26167880]; LNX1 (IntAct/BioGRID) [PMID 32296183]; LTF (IntAct/BioGRID) [PMID 32707033]; LUC7L3 (BioGRID/HPRD) [PMID 12565863]; MAP3K21 (BioGRID) [PMID 26167880]; MAP7 (BioGRID) [PMID 26167880]; MBP (HPRD) [PMID 8798720]; MFHAS1 (IntAct/BioGRID) [PMID 29513927].
CLK1 interacts with MFSD10 (BioGRID) [PMID 26167880]; MICU3 (BioGRID) [PMID 26167880]; MKRN2 (BioGRID) [PMID 26167880]; MLLT1 (BioGRID) [PMID 36736316]; MTBP (BioGRID) [PMID 26167880]; MTCL1 (BioGRID) [PMID 26167880]; MTPAP (BioGRID) [PMID 34133714]; MYOM1 (BioGRID) [PMID 26167880]; NCL (BioGRID) [PMID 26167880]; NCOR1 (BioGRID) [PMID 12890497]; NF1 (BioGRID) [PMID 26167880]; NPM1 (BioGRID) [PMID 26167880]; NUP153 (BioGRID) [PMID 26167880]; PATZ1 (BioGRID) [PMID 26167880]; PDE9A (IntAct/BioGRID) [PMID 25416956, 32296183]; PHF3 (BioGRID) [PMID 26167880]; PHLDB2 (BioGRID) [PMID 26167880]; PIAS4 (BIND/IntAct/BioGRID/HPRD) [PMID 15383276]; PIGP (IntAct) [PMID 35914814]; PIGR (IntAct/BioGRID) [PMID 32707033]; PIP4K2B (BioGRID) [PMID 26167880]; PKD1L1 (BioGRID) [PMID 26167880]; PLAAT5 (BioGRID) [PMID 26167880]; PLXDC2 (BioGRID) [PMID 26167880]; PNN (BioGRID) [PMID 36736316].
CLK1 interacts with PPFIBP2 (BioGRID) [PMID 26167880]; PPHLN1 (BioGRID) [PMID 26167880]; PPIG (BIND/BioGRID/HPRD) [PMID 8973360, 26167880]; PPP1CB (BioGRID) [PMID 26167880]; PPP4R3A (IntAct/BioGRID) [PMID 26496610]; PRB2 (IntAct/BioGRID) [PMID 32707033]; PRB3 (IntAct/BioGRID) [PMID 32707033]; PRDX5 (BioGRID) [PMID 26167880]; PRKDC (BioGRID) [PMID 26167880]; PRMT5 (IntAct/BioGRID) [PMID 23455924]; PRP4K (BioGRID) [PMID 11418604]; PRPF38A (BioGRID) [PMID 26167880, 34133714]; PRPF4 (HPRD) [PMID 11418604]; PSEN2 (IntAct/BioGRID) [PMID 26496610]; PSME3 (BioGRID) [PMID 36736316]; PTPN1 (IntAct/HPRD) [PMID 10480872, 11579209]; PTPN22 (BioGRID) [PMID 26167880]; RAD21L1 (BioGRID) [PMID 26167880]; RAPH1 (BioGRID) [PMID 26167880]; RARA (BioGRID) [PMID 26167880]; RASL12 (BioGRID) [PMID 26167880]; RBBP6 (BioGRID) [PMID 26167880]; RBM15 (BioGRID) [PMID 26167880]; RBM39 (BioGRID) [PMID 26167880, 28302793]; RBMX (BioGRID) [PMID 26167880].
CLK1 interacts with REV1 (BioGRID) [PMID 26167880]; RLF (BioGRID) [PMID 26167880]; RNF4 (BioGRID) [PMID 29180619]; RPL5 (BioGRID) [PMID 26167880]; RPS4Y1 (BioGRID) [PMID 26167880]; RPUSD3 (BioGRID) [PMID 26167880]; SAFB (BioGRID) [PMID 12890497]; SAMD9L (BioGRID) [PMID 26167880]; SCARA3 (BioGRID) [PMID 26167880]; SERPINI2 (BioGRID) [PMID 26167880]; SF3B1 (BioGRID) [PMID 26167880]; SFMBT2 (BioGRID) [PMID 26167880]; SH2B2 (IntAct/BioGRID) [PMID 32296183]; SHROOM1 (BioGRID) [PMID 26167880]; SLC35D3 (BioGRID) [PMID 26167880]; SLFN5 (BioGRID) [PMID 26167880]; SPEN (BioGRID) [PMID 26167880]; SPTBN4 (BioGRID) [PMID 26167880]; SRPK1 (IntAct/BioGRID) [PMID 23602568]; SRPK2 (IntAct/BioGRID) [PMID 23602568, 34133714]; SRRM1 (BioGRID) [PMID 26167880]; SRRM2 (BioGRID) [PMID 26167880]; SRRM4 (IntAct/BioGRID) [PMID 32296183, 34133714]; SRSF1 (IntAct/BioGRID/HPRD) [PMID 8617202, 8798720, 12565863, 31064840, 32296183, 34133714 and 1 more]; SRSF10 (IntAct/BioGRID) [PMID 32296183, 34316707].
CLK1 interacts with SRSF11 (BioGRID) [PMID 33961781]; SRSF12 (BioGRID) [PMID 34133714]; SRSF3 (IntAct/BioGRID) [PMID 12890497, 32296183, 33961781, 34133714]; SRSF4 (BioGRID) [PMID 33961781]; SRSF5 (BioGRID) [PMID 26167880, 33961781]; SRSF6 (BioGRID/HPRD) [PMID 12549978, 26167880, 33961781]; SRSF7 (IntAct/BioGRID) [PMID 26167880, 32296183, 33961781]; SRSF8 (BioGRID) [PMID 34133714]; SSBP3 (BioGRID) [PMID 26167880]; STIP1 (BioGRID) [PMID 26167880]; STK31 (BioGRID) [PMID 26167880]; SVOP (BioGRID) [PMID 26167880]; SYMPK (IntAct/BioGRID) [PMID 26496610]; TDRD9 (BioGRID) [PMID 34133714]; TEX11 (BioGRID) [PMID 26167880]; THRAP3 (BioGRID) [PMID 26167880]; THY1 (BioGRID) [PMID 26167880]; TJP2 (BioGRID) [PMID 26167880]; TLN2 (BioGRID) [PMID 26167880]; TMPO (BioGRID) [PMID 26167880]; TMPRSS2 (BioGRID) [PMID 26167880]; TNIP2 (BioGRID) [PMID 26167880]; TNPO3 (BioGRID) [PMID 31064840]; TP53RK (BioGRID) [PMID 26167880]; TRA2A (IntAct/BioGRID) [PMID 26167880, 26186194, 28514442, 32707033, 33961781].
CLK1 interacts with TRA2B (IntAct/BioGRID) [PMID 26167880, 32296183]; UBE2I (BioGRID) [PMID 34133714]; UBL5 (BioGRID/HPRD) [PMID 12705895]; UNC13B (BioGRID) [PMID 26167880]; VWA7 (BioGRID) [PMID 26167880]; YTHDC1 (BioGRID) [PMID 26167880]; YWHAG (IntAct/BioGRID/HPRD) [PMID 15324660, 28514442, 33961781]; ZC3H13 (BioGRID) [PMID 26167880]; ZC3H18 (IntAct/BioGRID) [PMID 26167880, 28514442, 33961781]; ZG16B (IntAct/BioGRID) [PMID 32707033]; ZMYND10 (BioGRID) [PMID 26167880]; ZNF148 (BioGRID) [PMID 26167880]; ZNF830 (BioGRID) [PMID 34133714]; ZRANB1 (BioGRID) [PMID 35944360]; ZRSR2 (BioGRID) [PMID 34133714].